Dolichol-linked oligosaccharide biosynthesis (PGLLO)
Drosophila melanogaster, FlyBase metabolic pathways

Identifier: FBgg0002121
Parent terms: subgroup of Protein n-glycosylation (PGASN)

Members (26):
kud Dad1 CG3149 Alg10 xit Alg1 Alg13 Alg3 Alg7 Stt3B Alg11 wol Alg14 CG33303 CG9662 CG3792 Stt3A gny OstDelta Alg12 CG33774 CG31460 Alg9 Ostgamma Alg2
Ost48
